row (relative of woc)
Drosophila melanogaster, TFLink, small- and large-scale evidence

Targets (133):
Acer, Aldh, Aldh-RA, alphaTub84D, amn, ana1, anne, aph-1, ArgRS, aru, aru-RA, Atf3, Atx2, BEAF-32, BEAF-32-RA, bin3, Cals, cathD, CG10727, CG11122, CG11838-RB, CG13321, CG13623, CG13742, CG14244,
CG1463, CG16751, CG17068, CG17746, CG18428, CG18428-RA, CG30349, CG31999, CG32163, CG32176, CG33080, CG3884, CG3884-RB, CG42258, CG43295, CG5808, CG6420, CG7182, CG7530, CG7943, CG7987, CG8578, CG8838, CG8915, Cnot4,
Coprox, CoRest, CSN5, CtBP, Dbp45A, dgt4, dnc, Dolk, Dredd, drn, eIF4EHP, EloC, Ent2, exd, fat-spondin, flfl, Fpgs1, frc, GAPcenA, Hers, Hexo2, Ibf2, Idh3a, InR, IntS6,
IntS9, jvl, l(3)05822, l(3)psg2, Las, lawc, lili, LKRSDH, LSm3, Mdh1, MED27, MESK2, mRpS25, mRpS7, Nacalpha, Neos, Nsun2, Nup37, omd, PGRP-LC, Pms2, Prp40, Psn, psq, PXo,
Rab10, Rab40, rempA, RIC-3, Rm62, RpL17, RpL18, RpS10b, Rpt3, Rtnl2, SelR, sip2, sip2-RC, sip2-RD, smp-30, Snx21, Snx27, SPARC, spri, spz, su(sable), Sumo, Synj, Syx8, tara,
Tdg, Thd1-RA, Traf-like, Trmt6, Tsp86D, Tspo, Ttc7, Ublcp1
